Phenotype: Decreased circulating HDL-C concentration
Species: Homo sapiens
Database: Human Phenotype Ontology gene annotations
Description: The concentration of high-density lipoprotein cholesterol in the blood circulation is below the lower limit of normal.
Identifier: HP:0003233
Synonyms: Decreased circulating high-density lipoprotein cholesterol; Decreased circulating high-density lipoprotein levels; Decreased HDL cholesterol; Decreased high-density lipoprotein cholesterol concentration; Decreased high-density lipoprotein cholesterol level; Decreased high-density lipoprotein cholesterol level in blood
Parent terms: is a Hypolipoproteinemia; is a Abnormal circulating HDL-C concentration

Genes with this phenotype in their diseases (62):
- IFT27 (intraflagellar transport 27): Bardet-Biedl syndrome (ORPHA:110, frequent)
- SCAPER (S-phase cyclin A associated protein in the ER): Bardet-Biedl syndrome (ORPHA:110, frequent)
- MSMO1 (methylsterol monooxygenase 1): microcephaly-congenital cataract-psoriasiform dermatitis syndrome (OMIM:616834, 1/1)
- ABCA1 (ATP binding cassette subfamily A member 1): hypoalphalipoproteinemia, primary, 1 (OMIM:604091, 6/7); Tangier disease (OMIM:205400); Apolipoprotein A-I deficiency (ORPHA:425, very frequent)
- SNORD115-1 (small nucleolar RNA, C/D box 115-1): Prader-Willi syndrome (OMIM:176270, 23/66)
- ALMS1 (ALMS1 centrosome and basal body associated protein): Alstrom syndrome (OMIM:203800)
- LIPA (lipase A, lysosomal acid type): lysosomal acid lipase deficiency (OMIM:278000, 1/1)
- PWRN1 (Prader-Willi region non-protein coding RNA 1): Prader-Willi syndrome (OMIM:176270, 23/66)
- APOB (apolipoprotein B): familial hypobetalipoproteinemia 1 (OMIM:615558, 3/3)
- BBS9 (Bardet-Biedl syndrome 9): Bardet-Biedl syndrome (ORPHA:110, frequent)
- SMPD1 (sphingomyelin phosphodiesterase 1): Chronic visceral acid sphingomyelinase deficiency (ORPHA:77293, frequent); Infantile neurovisceral acid sphingomyelinase deficiency (ORPHA:77292, occasional); Niemann-Pick disease type B (OMIM:607616, 36/44); 1 more
- BBIP1 (BBSome interacting protein 1): Bardet-Biedl syndrome (ORPHA:110, frequent)
- SNORD116-1 (small nucleolar RNA, C/D box 116-1): Prader-Willi syndrome (OMIM:176270, 23/66)
- BBS2 (Bardet-Biedl syndrome 2): Bardet-Biedl syndrome (ORPHA:110, frequent)
- PPARG (peroxisome proliferator activated receptor gamma): PPARG-related familial partial lipodystrophy (OMIM:604367, 2/3)
- GPR101 (G protein-coupled receptor 101): Acromegaly (ORPHA:963, occasional)
- GPIHBP1 (glycosylphosphatidylinositol anchored high density lipoprotein binding protein 1): hyperlipoproteinemia, type 1D (OMIM:615947, 1/1)
- SDCCAG8 (SHH signaling and ciliogenesis regulator SDCCAG8): Bardet-Biedl syndrome (ORPHA:110, frequent)
- SNHG14 (small nucleolar RNA host gene 14): Prader-Willi syndrome (OMIM:176270, 23/66)
- TRIM32 (tripartite motif containing 32): Bardet-Biedl syndrome (ORPHA:110, frequent)
- SCARB2 (scavenger receptor class B member 2): Gaucher disease type 1 (ORPHA:77259, occasional)
- APOA5 (apolipoprotein A5): hyperlipoproteinemia type V (OMIM:144650)
- WDPCP (WD repeat containing planar cell polarity effector): Bardet-Biedl syndrome (ORPHA:110, frequent)
- CELA2A (chymotrypsin like elastase 2A): abdominal obesity-metabolic syndrome 4 (OMIM:618620, 9/17)
- MKS1 (MKS transition zone complex subunit 1): Bardet-Biedl syndrome (ORPHA:110, frequent)
- APOA1 (apolipoprotein A1): hypoalphalipoproteinemia, primary, 2 (OMIM:618463, 5/5); primary hypoalphalipoproteinemia 2 (OMIM:619836); Apolipoprotein A-I deficiency (ORPHA:425, very frequent); 1 more
- SLC7A7 (solute carrier family 7 member 7): Lysinuric protein intolerance (ORPHA:470, frequent)
- LZTFL1 (leucine zipper transcription factor like 1): Bardet-Biedl syndrome (ORPHA:110, frequent)
- GALNT2 (polypeptide N-acetylgalactosaminyltransferase 2): congenital disorder of glycosylation, type iit (OMIM:618885, 2/6)
- AIP (AHR interacting HSP90 co-chaperone): Acromegaly (ORPHA:963, occasional)
- BBS4 (Bardet-Biedl syndrome 4): Bardet-Biedl syndrome (ORPHA:110, frequent)
- CEP290 (centrosomal protein 290): Bardet-Biedl syndrome (ORPHA:110, frequent)
- PLAAT3 (phospholipase A and acyltransferase 3): lipodystrophy, familial partial, type 9 (OMIM:620683, 6/7)
- LMNA (lamin A/C): Autosomal semi-dominant severe lipodystrophic laminopathy (ORPHA:280365, frequent); familial partial lipodystrophy, Dunnigan type (OMIM:151660, 70/119)
- SLC25A13 (solute carrier family 25 member 13): Citrullinemia type II (ORPHA:247585, occasional); neonatal intrahepatic cholestasis due to citrin deficiency (OMIM:605814); Neonatal intrahepatic cholestasis due to citrin deficiency (ORPHA:247598, occasional)
- TTC8 (tetratricopeptide repeat domain 8): Bardet-Biedl syndrome (ORPHA:110, frequent)
- BBS5 (Bardet-Biedl syndrome 5): Bardet-Biedl syndrome (ORPHA:110, frequent)
- APOE (apolipoprotein E): Dysbetalipoproteinemia (ORPHA:412, very frequent)
- CREB3L3 (cAMP responsive element binding protein 3 like 3): hypertriglyceridemia 2 (OMIM:619324, 2/2)
- BBS12 (Bardet-Biedl syndrome 12): Bardet-Biedl syndrome (ORPHA:110, frequent)
- IFT74 (intraflagellar transport 74): Bardet-Biedl syndrome (ORPHA:110, frequent)
- MKRN3 (makorin ring finger protein 3): Prader-Willi syndrome (OMIM:176270, 23/66)
- PWAR1 (Prader Willi/Angelman region RNA 1): Prader-Willi syndrome (OMIM:176270, 23/66)
- BBS1 (Bardet-Biedl syndrome 1): Bardet-Biedl syndrome (ORPHA:110, frequent)
- CFAP418 (cilia and flagella associated protein 418): Bardet-Biedl syndrome (ORPHA:110, frequent)
- MTTP (microsomal triglyceride transfer protein): Abetalipoproteinemia (ORPHA:14, frequent)
- ARL6 (ARF like GTPase 6): Bardet-Biedl syndrome (ORPHA:110, frequent)
- CEP19 (centrosomal protein 19): Bardet-Biedl syndrome (ORPHA:110, frequent); obesity due to CEP19 deficiency (OMIM:615703, 6/11)
- PCYT1A (phosphate cytidylyltransferase 1A, choline): Congenital Generalized Lipodystrophy Type 5 (OMIM:620680, 2/2)
- MKRN3-AS1 (MKRN3 antisense RNA 1): Prader-Willi syndrome (OMIM:176270, 23/66)
- PSMB8 (proteasome 20S subunit beta 8): proteasome-associated autoinflammatory syndrome 1 (OMIM:256040, 6/9)
- IFT172 (intraflagellar transport 172): Bardet-Biedl syndrome (ORPHA:110, frequent)
- HERC2 (HECT and RLD domain containing E3 ubiquitin protein ligase 2): Prader-Willi syndrome (OMIM:176270, 23/66)
- BBS7 (Bardet-Biedl syndrome 7): Bardet-Biedl syndrome (ORPHA:110, frequent)
- GBA1 (glucosylceramidase beta 1): Gaucher disease type 1 (ORPHA:77259, occasional)
- MKKS (MKKS centrosomal shuttling protein): Bardet-Biedl syndrome (ORPHA:110, frequent)
- NPHP1 (nephrocystin 1): Bardet-Biedl syndrome (ORPHA:110, frequent)
- LCAT (lecithin-cholesterol acyltransferase): Norum disease (OMIM:245900); fish eye disease (OMIM:136120); Fish-eye disease (ORPHA:79292, very frequent)
- NPAP1 (nuclear pore associated protein 1): Prader-Willi syndrome (OMIM:176270, 23/66)
- SCLT1 (sodium channel and clathrin linker 1): Bardet-Biedl syndrome (ORPHA:110, frequent)
- MAGEL2 (MAGE family member L2): Prader-Willi syndrome (OMIM:176270, 23/66)
- BBS10 (Bardet-Biedl syndrome 10): Bardet-Biedl syndrome (ORPHA:110, frequent)
